abnormal memory T cell physiology
Mus musculus, Mouse Genome Informatics, Mammalian Phenotype annotations of single-gene genotypes

any functional anomaly of the set of long-lived T cells differentiated from T cells activated by a specific antigen encountered during a past immune response

Identifier: MP:0008051
Parent terms: is a abnormal T cell physiology
Child terms with annotated genes: abnormal CD8-positive, alpha-beta memory T cell proliferation (4)

Genes whose perturbation gives this phenotype (13):
- Bcl2l1 (BCL2-like 1): Bcl2l1<tm1Cant>/Bcl2l1<tm1Cant> PMID:12093873
- Cd69 (CD69 antigen): Cd69<tm1Naka>/Cd69<tm1Naka> PMID:22474373
- Ebag9 (estrogen receptor-binding fragment-associated gene 9): Ebag9<tm1Rehm>/Ebag9<tm1Rehm> PMID:19620783
- Flt3l (FMS-like tyrosine kinase 3 ligand): Flt3l<tm1Imx>/Flt3l<tm1Imx> PMID:22615130
- H2-T23 (histocompatibility 2, T region locus 23): H2-T23<tm1Cant>/H2-T23<tm1Cant> PMID:17509909
- Hnrnpll (heterogeneous nuclear ribonucleoprotein L-like): Hnrnpll<thdr>/Hnrnpll<thdr> PMID:19100700
- Igha (immunoglobulin heavy constant alpha): Igha<tm1Grh>/Igha<tm1Grh> PMID:11123296
- Il21r (interleukin 21 receptor): Il21r<tm1Day>/Il21r<tm1Day> PMID:11970879
- Il23a (interleukin 23, alpha subunit p19): Il23a<tm1Ngh>/Il23a<tm1Ngh> PMID:14978083; Il23a<tm1Ngh>/Il23a<tm1Ngh> PMID:17351619
- Sh2d1a (SH2 domain containing 1A): Sh2d1a<tm1Vei>/Sh2d1a<tm1Vei> PMID:15539156
- Tcf7 (transcription factor 7, T cell specific): Tcf7<tm1Cle>/Tcf7<tm1Cle> PMID:22875805
- Tnfrsf9 (tumor necrosis factor receptor superfamily, member 9): Tnfrsf9<tm1Lpc>/Tnfrsf9<tm1Lpc> PMID:17244673
- Zbtb46 (zinc finger and BTB domain containing 46): Zbtb46<tm1(HBEGF)Mnz>/Zbtb46<+> PMID:22615130

Further genes annotated to more specific terms (4):
Clec1a, Itk, Cd8a, Ppp3cb
